Organism: Homo sapiens
Source: DISEASES (Jensen lab), knowledge channel; confidence from 1 to 5

Genes annotated directly (1):
- OFD1 (OFD1 centriole and centriolar satellite protein): confidence 5, MedlinePlus

Term: orofaciodigital syndrome
A syndrome that is characterized by malformations of the face, oral cavity, and digits.
Identifier: DOID:4501
Synonyms: dysplasia linguofacialis; Gorlin Psaume syndrome; oral-facial-digital syndrome; orodigitofacial dysostosis; orodigitofacial syndrome; oro-facio-digital syndrome
Parent terms: is a dysostosis; is a syndrome; is a Sex Chromosome Disorders; is a Multiple Abnormalities; is a Craniofacial Abnormalities
